Disease: Adenomatous goiter
Species: Homo sapiens
Database: DisGeNET, all sources
UMLS: C0311361
Class: Neoplastic Process

Score below 0.1, mostly text-mined (23):
- TG (thyroglobulin)
- F9 (coagulation factor IX)
- TAS2R38 (taste 2 receptor member 38)
- PTCH1 (patched 1)
- RET (ret proto-oncogene)
- CCDC6 (coiled-coil domain containing 6)
- BRAF (B-Raf proto-oncogene, serine/threonine kinase)
- GGT1 (gamma-glutamyltransferase 1)
- MET (MET proto-oncogene, receptor tyrosine kinase)
- PLA2G1B (phospholipase A2 group IB)
- PLA2G2A (phospholipase A2 group IIA)
- SLC2A1 (solute carrier family 2 member 1)
- SRF (serum response factor)
- TPO (thyroid peroxidase)
- TSHR (thyroid stimulating hormone receptor)
- PLA2G6 (phospholipase A2 group VI)
- NOG (noggin)
- PATZ1 (POZ/BTB and AT hook containing zinc finger 1)
- HT (Hashimoto thyroiditis)
- GGTLC5P (gamma-glutamyltransferase light chain 5 pseudogene)
- GGTLC3 (gamma-glutamyltransferase light chain family member 3)
- GGT2P (gamma-glutamyltransferase 2, pseudogene)
- GGTLC4P (gamma-glutamyltransferase light chain 4 pseudogene)
